# Sox5

Organism: Mus musculus (genes given as human orthologs)
Source: Harmonizome dataset JASPAR Predicted Mouse Transcription Factor Targets 2025
Set type: transcription factor
Association: target gene-transcription factor associations predicted using known transcription factor binding site motifs
Measurement: association by computational motif search

SRY (sex determining region Y)-box 5. This gene encodes a member of the SOX (SRY-related HMG-box) family of transcription factors involved in the regulation of embryonic development and in the determination of the cell fate. The encoded protein may act as a transcriptional regulator after forming a protein complex with other proteins. The encoded protein may play a role in chondrogenesis. A pseudogene of this gene is located on chromosome 8. Multiple transcript variants encoding distinct isoforms have been identified for this gene. [provided by RefSeq, Jul 2008] (NCBI Entrez Gene Database, 6660)

Genes (2148):
SPIN2B, SYCP3, PRAMEF7, DEFA6, VN1R5, PRL, OR5P2, OR8K3, ZNF34, SERPINB9, OR5B3, CLDN34, EIF1AY, OR4C15, OR8G5, MRGPRX1, OR4A16, KRTAP4-5, IFNA7, SPOP, H2AL3, ALYREF, PRSS2, KLK1, RBMY1D,
CWC22, CHIA, OR14C36, ZNF429, TAS2R14, FPR2, PCDHB5, CYP3A5, KLRC1, SLC22A9, MSANTD5, ZNF780A, RNASE3, OR2AG2, MAGEA10, POTEA, HSD3B1, GBP6, MNDA, SSX4B, OR10AG1, KRTAP10-11, CSTA, OR4X2, CES2,
OR2T5, H4C15, SLCO1A2, LY6S, OR4C46, SIRPB1, KRTAP4-3, VN1R4, ZNF845, OR2Y1, C4A, OR5AC2, OR7E24, OR5K4, TCL1B, PCDHB4, TAS2R13, OR8D1, OAS1, OR5AN1, FAM9B, OR5M9, OR4F17, CD300LF, OR5H15,
OR2AJ1, OR4K15, OR7G2, SPATA31F1, OR7G1, OR5T2, H2BC13, OR14A2, TAAR8, OR8H3, OR5D3, ZNF233, ERVFRD-1, RDH16, ZNF724, SERPINA3, SOAT2, CDC5L, PCDHA9, S100A9, TAS2R46, OR4B1, OR2A14, OR5D14, OR7A17,
ZPLD1, OR4C16, GZMK, OR4C11, LOC107987479, CCR1, SPINK9, CLEC2D, OR4C45, FAIM, MAGEB18, SULT2A1, OR10Q1, KRTAP4-12, KIR2DL4, OBP2B, CD209, ANG, SERPINB6, AOC1, SLFN12L, CLRN3, OR10A3, NLRP9, KLRB1,
ZNF561, CLEC4C, OR51F1, OR51V1, GPR34, SERPINA1, OR10H2, OR4D10, CLEC10A, GZMB, OR56A3, OR52N2, MPZ, TRIM5, SLC60A2, OR52J3, CD55, TMEM167A, ACOT1, OR7D4, REG1B, TP53RK, LILRB5, OR52A5, MMP1,
CKS1B, SLC22A13, OR51Q1, OR5I1, SAMSN1, MS4A6A, DSCAM, SPAM1, COPS3, OR5K3, KPNA2, OR51B6, OR2H1, AADACL4, OR13F1, OR2A1, DYSF, SLC9A7, PCDHGA5, PDCL3, RTL8C, PCDHA2, OR5T3, OR10G9, PCYT1B,
LZTS1, DNMT3B, OR10X1, SACS, RNASEH1, NUBP2, PTRH2, NIPSNAP3A, PRR23B, LLGL1, GLMN, MAPRE2, FMO4, PEX2, OR8G3, IFIT1B, CSRP1, MTERF2, ADAM20, OR8D2, ACACA, TADA2A, ADCY10, CYP4F12, IFIT3,
RORA, UGT1A7, H2AC4, NDUFA9, SPAG6, OR10H3, ZKSCAN4, MPEG1, ANKUB1, DEFB105B, PLA2G4C, ANKRD37, OR56B1, TAS2R10, JCHAIN, OR4A47, OR56B2, OR9I1, MRPL11, OR56B4, PCDHB11, IL36RN, CCL20, MRPS35, ETV3,
SLC48A1, NLRP4, MIMS1, RNMT, SLC6A20, ABCC2, PMEL, CMC4, LRIG3, OR2W3, KHDC1L, PHF11, SRP54, CHORDC1, APOL3, BUB1B-PAK6, RBAK-RBAKDN, PCDHA10, TAC4, OR8K5, SPECC1, OR10V1, OR4C6, KLHL4, FLYWCH1,
ECI2, NAALAD2, SHOC1, OR8B3, TGFBRAP1, MLLT10, IQCF1, KCNH8, PSME1, MS4A5, OR8K1, AKR1B10, FBXW12, LOC112694756, PCDHA4, TAS2R60, KIF4B, ATG4D, CHN1, KNG1, LALBA, LCP2, MGAM2, HAMP, ANGPTL3,
LRRC58, OR1I1, KCNJ5, RBIS, HINT3, STX18, BPNT1, DPEP2, TMEM252, TSPAN13, B4GALT7, OR7G3, SKA1, CXCL3, RIBC2, SMC1B, OR11H7, OR2T7, DNAJC5, C8A, KRTAP13-3, ASZ1, GRN, RBM47, PROSER3,
CES1, HSPB6, ZC2HC1A, H2AB2, KLK6, SPATA4, HAVCR1, MANEA, PCDHB16, SSR3, OTOA, OR8U3, TRIM38, PLEKHS1, ANPEP, SPATA21, MIURF, GLIPR1L1, NDUFB2, TMEFF2, P2RX7, MUC3B, ATAT1, CLEC4M, ANKRD40,
SERBP1, SPATA31H1, MRPS24, ZNF558, MBD3L1, LIPF, OR6B1, ZBTB32, FTL, AK4, LOC105378220, XRCC4, FBXO47, GPR37, SCCPDH, GALP, PECAM1, TBC1D32, CCNB3, LIPM, SH2D1A, EPC1, MMP12, TXNIP, DGAT2L6,
TPGS1, PCDHA8, SERPINB3, PSMA7, ARL9, BTBD17, OR10A2, SLC38A5, PRSS53, DLX6, ARHGEF11, OR5L1, KAT2B, TCEAL9, LAIR1, SDC1, RAG2, OR6C76, OR5M1, OR10G6, CNTN6, DDX18, SLCO1B1, SMIM30, FCRL1,
ZNF212, JCAD, VLDLR, OR52R1, ICE1, GPR171, PNRC1, GNGT1, XDH, KRTAP26-1, OR6C3, ST20-MTHFS, TYW2, OR6B3, NR0B2, MRPL13, UNK, TLN2, DYNLT1, PREPL, GATB, OR56A4, LRIF1, CD200R1, A1CF,
ASPN, CYP4F8, RAD23A, SENP2, SIRT6, PCDHGA4, OR5K2, EPHA7, NUPR1, CTSO, OR4S2, EBAG9, CDHR3, MPZL2, TMT1A, CCDC30, FAT3, CRISP2, CCNI, MAP4K5, SMIM10L1, SLPI, PRLR, PCDHGA8, PIGR,
TRIM43B, NR2E3, RBM4B, CRTC1, MED12, GRAPL, AKAP14, IPO8, PTP4A1, ZNF532, CFHR1, OTOL1, UGT2A1, OR6F1, TIMMDC1, VEPH1, PGGHG, FYN, LITAFD, TBCE, DDX59-AS1, PNKD, PPM1F, CLDN20, PPME1,
EIF4A3, JARID2, UBE2E3, BRMS1L, NOXRED1, CRYGS, CTAG1B, DSG3, DSG4, CALCRL, SPRR3, UPP1, RNASE4, TMPRSS7, OR10S1, SFRP4, OR2AK2, OR9Q1, FBXO38, KCNJ13, CLDN4, KIF1C-AS1, MNS1, MEAK7, CPA4,
ENTHD1, SPSB3, VPS72, ANXA13, RHOT2, PTGER2, RBM7, OR52N4, KCNMB3, HLA-DRB5, ELFN1, LRFN3, MSANTD3-TMEFF1, ALKBH8, SPTLC3, VIPR2, OR2A25, CD79A, PSMB3, TTC39A, OR52E6, ABCB8, LANCL2, LDHAL6B, CDH15,
PKD1L3, SCO2, PCDHB6, AWAT1, PIM3, OR13A1, DCLRE1C, CENPP, OR2L13, DUSP18, SPAG16, RNF128, MAGEB16, PMP22, METTL27, DIPK1C, BMP3, VPS41, C5, TMSB4Y, CTNNBL1, CD300C, SPINK5, PACRGL, NXPE2,
NOM1, AS3MT, OR5D18, CERS1, FIBP, EIF3J, LIN7C, LCN9, OR1N1, OR3A1, ENO4, TMBIM1, HSPA12A, KDM4A, ZNG1F, OR1A2, OGT, CDHR4, RPS16, HRNR, PRXL2A, PHLDB2, IST1, KIF18A, METTL15,
GRIPAP1, HDHD2, ATG14, VEGFD, NUPR2, DLEC1, HSD17B12, GAL3ST3, FCER2, RAD9B, GPC2, OR6C75, STAG3, HNRNPAB, IFNG, BBS9, BEND5, AGXT, TMEM63C, PCSK1, PIAS2, HUWE1, TMEM168, VSNL1, PINX1,
ERBIN, GGT6, COL9A1, SUPT20HL2, RPE65, SEM1, GSDMC, ITGB2, ERICH2, CAPZA2, FUNDC1, OTOR, HELQ, MRPS18C, OR4C12, SLC22A14, OR6C6, ZNF292, PSMC3IP, IGSF6, TMC1, ATG2A, ZZZ3, SCN3A, FRMPD3,
MGAM, DCUN1D1, PDIA6, PRKD2, POM121L12, HLA-DMB, ARL11, FLAD1, PARP16, ZWILCH, OS9, ZNF266, PCDHB7, HSPA5, PRRC1, BTG2, RMDN2, SGK3, PLCXD3, APCS, CA5B, COASY, TECRL, TRMU, PLS1,
INTS4, CYP2A7, STMND1, MUSK, SPMIP10, EIF5, MFN1, TCEAL1, MTO1, CYP19A1, TRMT11, DYNC2I2, ACOXL, OR5J2, TAF7, SPINK14, GTPBP10, OR52B2, SNF8, XKR7, RNASE9, TRIM45, ERICH6B, POLN, CLCA4,
SELENBP1, KIF24, SPRYD7, VWA5A, NLRP10, M6PR, TMEM62, GALC, CCL27, SESN3, EIF5A2, PIF1, CNOT6L, TRAT1, CSN1S1, DCLK1, SIPA1L3, OR6C1, CCL21, RNF24, MYH1, DDI2, PSMD8, ATOH7, KLHL28,
RPTN, SRL, CHRNA1, OMD, SNRNP27, OR6C65, PZP, GPX1, CCDC190, MYH11, PLSCR1, SLC38A1, ASIC5, TAS2R3, STK24, ZNF397, KRT5, OR6C70, PIGT, ZNF775, CPXCR1, TELO2, RIOX2, HDAC9, APMAP,
HCST, KCTD14, CCL11, SREK1IP1, DIDO1, GID8, VIPAS39, PCDHGB2, ERMN, ATG4A, NR2C2, NCK2, OR51T1, NPRL3, QTRT2, CIMIP4, CFAP107, SFTA2, ALG13, COX20, CD207, TEX38, ARHGAP28, PRR11, PPP1R2B,
ALDH3A1, GSTO2, C1QL3, SOD3, CA2, SPCS2, EDA2R, LPA, CSGALNACT1, PGK2, UBTFL1, CTSC, OTUD7B, CLPS, PYGL, INS, THOC2, GBP4, GDI1, SMARCAD1, OR52D1, ZAN, RSRP1, N4BP2, RNASEL,
SUMF1, VPREB1, FN3K, SLK, TSLP, COCH, POT1, APOOL, TSPAN15, SLC6A4, SELENOP, DNAH7, ZDHHC9, CLRN1, ACTL9, CHODL, ATP6V0D2, TDRD1, MYO1A, THOC5, BMERB1, IGFBP1, ZWINT, METTL2B, CORO1B,
FER1L6, ST7L, SGO1, MPZL3, BANF2, MED28, NOX1, DEFB113, CARMIL3, MBD4, H2AP, PIK3CG, MUSTN1, ACTA2, ALPP, TRIM6-TRIM34, BPIFA1, ABCA1, CRISPLD1, ADHFE1, CAMKMT, OR6S1, PPP4R3C, VPS11, PHKA2,
N4BP2L1, GJE1, TFAP2B, EMCN, TIMM21, MORC1, OGN, SMPDL3A, SLC25A31, ADARB2, TM4SF20, CHRNE, MRPL9, IFNK, OPN5, VAPB, PKD2L2, NAMPT, PSMD4, FBH1, LENG8, SPINT4, TSPAN32, ARMC3, CTXND1,
LCA5, CNGB3, OR51E1, CCDC198, PRORP, INKA2, LMTK3, C4BPA, UBL4A, SLC36A4, CDH12, SNTN, KLF12, CPNE2, TNFSF8, DNAH1, GLRA2, HECTD3, UCMA, RGSL1, FABP2, SEC31A, MAGEB6, POLK, ANKRD22,
CLEC4D, L2HGDH, DMAC2L, CXADR, CPVL, TMCO2, SEC14L2, PRRG4, DPY19L2, ANAPC4, GML, MTBP, DMRTA1, EBPL, TCP10L, SUN5, SLC2A2, NT5C3A, ADAR, AKAP3, AGR2, PRDX5, UBXN4, PTPN3, RPGRIP1L,
NNT, FTO, ACAD10, PHC1, GARS1, PEX16, GPR180, RAB5A, GARIN3, METTL22, RNASE1, KLK9, BOLA2B, RRS1, NUP210L, SERPINA5, TM7SF2, IL7R, AP1B1, NLRP12, DGUOK, SLC39A12, ZNF420, SLC12A3, SLC36A3,
TCF20, ZMYM1, ZNF445, PDE7A, B9D1, KRTAP13-2, PDZD9, LGALS3, PCDHGB7, NYX, OR5F1, SYN2, SLC24A5, PDCD1LG2, ATL3, ZNF287, PDSS1, BBOF1, DHX40, CEP72, SFXN1, GSTM2, HSPA9, TMEM278, MPP3,
ACTL6A, TEKT1, GPHB5, TLR3, CXCL10, SPDYE21, GMFB, ASPA, CD96, OSTC, SPATA22, ANKRD42-DT, ACTBL2, KRTAP11-1, NMT1, DCAKD, SCAF8, MS4A3, SH2D4B, CCDC90B, LCTL, PXT1, PPP1R9A, SYNE4, GPR15LG,
MILR1, DRD3, TM2D3, CRABP1, OR4D1, SERINC3, GATAD1, CUL2, DERA, OR13G1, SPMIP5, DEFB110, CPSF3, CCDC180, WBP1, SERPINA9, TMEM223, TEX10, STARD3, CHRM1, KRTAP27-1, GJD2, FZR1, MYCL, OR4X1,
CHAC2, MACC1, ZBTB17, SLC39A2, UGT1A3, RNF2, NTRK2, SLAMF1, OR9G4, PHC3, MYH7, PDE6A, HBA2, CHRM2, PIAS1, OR52H1, TMIGD1, CARD6, CEP57L1, MRPS15, CCDC157, SF3A1, SLC68A1, NRDE2, ANGEL1,
GUCA1ANB-GUCA1A, ASCC3, C2CD3, IFNE, RGS2, MAPK8, LPGAT1, DUSP6, CFAP58, GNAL, COL4A2, COL4A1, TMEM115, VPS45, SAXO1, CCDC192, GALNT11, PRKCB, MATN2, EQTN, MAJIN, PTGR2, GLS2, CP, MARCKS,
FIGLA, RNF103-CHMP3, ZNF541, GABRB1, TRA2B, FREM1, PIGO, RAB27B, ERICH3, SMIM22, WDR70, SMC4, NAA40, IFT80, PLPPR3, CHMP1B, AIF1L, EIF4EBP2, TMEM123, RBBP8, AKAP4, SAP30BP, PDGFRA, OR51L1, GNL3,
GOLGA3, PBRM1, TRUB1, MRPL53, HNF1B, DIAPH2, SDHC, ZFP30, FAM89B, ZBTB14, ZNF25, ACP3, LRMDA, USP6NL, KLF7, UGCG, SMIM9, ENPP6, PLAAT3, NRAS, RAB9B, WSCD1, WDR83OS, H1-1, CHST7,
CD247, TNN, ZSWIM7, ZNF22, ZNF121, TUBGCP5, GPR65, AURKC, TERF2, PTPRC, SPAG4, SMC5, GIPC1, AIF1, CFAP69, AHCY, CCDC28A, MSANTD4, NDFIP2, TAL1, CRISP3, OR5A1, PCDHB12, SEPTIN14, ACOD1,
CDK2AP1, SLC7A8, DRG2, MYEF2, MRPL51, NCAPD2, UBB, TMEM61, PTPN6, PTPMT1, MAGEL2, ZNF510, UBR7, RALA, DNAH8, AQR, IMPG2, CIAO3, GON7, PPIH, VPS29, OR8B12, FLT4, SAPCD1, PSMD2,
CCM2, CD226, MED4, TKTL1, KLHL31, EHF, POLRMT, APEX2, EXPH5, METTL9, LLPH, ABCB1, ZSCAN18, ARHGAP29, PSMA4, CBR1, CA1, CCDC150, RPS6KA3, HAUS4, RBMXL1, ACRV1, A1BG, ADGB, ATP8A1,
DEFB103B, SLC25A2, RIPPLY2, GOLPH3L, PIGA, ATP6V1B1, TSTD2, CKAP2, PUM1, PPP1R3A, OR5B12, CDR2, FBXL15, CA14, TBX15, ZMAT4, RPS14, PCDHB15, ZBTB7B, NMRAL1, OCRL, MATN1, DMBT1, GTSF1L, ADCK1,
GHRHR, UTP14C, ALDH8A1, ABCA4, ABCG1, HECW1, UBR1, DDAH1, NXT2, MPZL1, PRR5L, SIAE, NLRP1, OR10A4, TXLNA, DSG1, COMMD3, HSPBP1, NRK, RBMXL3, KCTD1, SERPINE3, SACK1A, HIF1AN, HLA-DQB2,
FNDC9, DHX34, ANKEF1, LINC02268, PASD1, SPON1, TRPV3, TTC39C, DDX49, SLAMF9, GPM6B, STMN2, SELENOI, PEF1, UBQLN1, CREG1, DACT3, ATXN3, PDIA4, SRFBP1, KCTD15, BRD1, RPUSD4, CCNYL1, SIRAL1,
NFAM1, PHF10, CFAP95, STYK1, NOTCH1, CTSS, PEX26, SMN1, AGXT2, PCDHGA3, ADORA3, KRT19, TMIGD3, XTBD1, FUCA2, PLAUR, ZNF475, FSTL1, ZNF483, NLRX1, OR1D2, GADL1, RBMX2, CXCL12, SIX5,
MND1, IL1B, BPI, ZNHIT3, FBXW2, MDFIC2, RICTOR, PGK1, EIF4E2, LRRC31, CFAP73, CASQ2, LSM4, MRPL44, WDFY1, APRT, PGBD1, RBM19, HYCC2, EXOSC10, COL27A1, ARSJ, ZFP90, ARL6IP5, ACAD9,
TTC8, VEZT, ZNF652, SAAL1, DUT, RSU1, ZBP1, TMEM109, GNPTAB, RXFP1, PYDC1, TLR8, RIDA, SLX9, ADAM29, RB1CC1, B2M, TSPAN10, HMOX1, MAGED1, HAUS3, CREB3L4, ASPSCR1, MAGIX, INSR,
TMEM182, FCMR, TG, MUC20, PAIP2B, XCL1, CDK16, BAZ2A, KRABD1, CLCN6, CHD8, VWA2, RNF111, ARRDC3, CIROZ, TFIP11, COLQ, DENND4A, HSF2, TMEM72, BTN1A1, SLC28A2, PELI1, TENT5D, SYNE1,
PCMT1, CEP44, LATS1, FBXO8, LHX3, DRAM1, RABL2A, CRB1, DNASE2B, ADGRG7, MYO5A, SELENOK, MPHOSPH9, SLC13A1, EPYC, CAMK1G, IDO2, TLR7, MTRFR, KIF4A, MXD1, CRISP1, PHTF2, ELAC2, JKAMP,
NDUFS7, KLHL40, PRDM4, ETS1, CFP, TXNL4B, LRRC34, DHX38, E2F3, NOP56, TTLL10, RTP4, TM4SF4, OSBPL1A, THSD7A, GNG11, PID1, MRPL1, OR1S2, MRPL45, AMN1, TMEM126A, NNMT, LRIG1, TTC36,
CPB2, HSPH1, SRSF5, CASD1, VRK1, ADCYAP1R1, PIWIL4, TEDDM1, HEMK2, VWA3B, SULT1C4, OR13D1, PLA2G12A, GIMAP6, ALDH7A1, RAB31, TOGARAM1, WDR75, SGTB, ACTRT2, NKX2-3, OR2A12, NLN, ADAM7, RNF7,
CCDC112, ISCA1, ZBTB7A, MYLK4, DAPL1, TBCD, CEP170, LAMP1, WDR55, SCN2A, TLR1, RNF122, SHB, MROH2B, TRPV2, COLGALT1, CD300LG, IL1R2, STYX, TMEM106B, CEP162, DBX1, ADRM1, SEC23A, NCEH1,
MDH1B, NOL8, POLR1B, AGFG2, MBD5, AKR1D1, SOAT1, NLRP14, AGBL2, PIAS4, RNF114, WDR83, SNRPN, WDR17, ACBD7, MMP7, LARP1, CA6, CCDC117, FRMD7, PVRIG, ARFGAP1, NFIB, USO1, BGLAP,
CLEC3A, IFNL2, POGZ, TRIM59, NOX3, ACTC1, EIF4ENIF1, UCHL3, PCDHB3, ARF5, STK39, PCDHGB5, PPP1R12A, UBASH3B, FOXR2, OR6N2, DMAC2, RFPL4B, OMG, LGALSL, OR10AD1, CLIP2, OPN1MW3, NRP2, TRPC4AP,
HSD17B14, STT3A, MMP17, GRIA1, ZBTB40, NOPCHAP1, PSMD12, LSM5, CER1, CT45A10, GOLT1A, CSF3R, CMPK1, METTL24, ARHGEF18, GOSR2, GLYR1, GDF2, DPY19L4, KNL1, SIAH1, DNAJC22, KCNK13, CIC, NME4,
DNASE1L2, ACTRT1, LEAP2, CIMIP2C, CRLS1, NUDT5, LASP1, CDC123, CYTIP, PYM1, TAFA2, WDR11, PRAM1, GCC1, CCT2, ASPM, TAF1A, TTC23L, KCTD13, IBSP, NEDD1, LYZL2, BSDC1, TRIM42, NME5,
CPT1B, FLG, PLPPR5, RLIG1, TSLIG3A, SAMD3, CDRT4, ADGRA1, RSBN1, GABRG1, ZNF160, PKD1L1, IFIT2, JAGN1, TOP3B, SULT1B1, TTLL13, HFE, ODF1, TM2D1, UBD, PITRM1, OR5AS1, FBN2, RAD51,
PQBP1, TIMM17B, TMEM97, CLDN2, LGSN, POU2AF2, SPATA31G1, SYT7, OR4A15, KCNE3, WDR54, IKBKB, CCDC14, CES4A, SCHIP1, MAPK6, TTC9B, CCL28, ZNF518B, STK4, MBD3L5, PIGU, DMTF1, MTMR12, ELOVL5,
LIAT1, RAB5B, BTF3L4, PFDN5, ACTL7A, SECTM1, OR2AT4, KRTAP15-1, PPP1CA, GPR82, OR13H1, UBE2E2, BTBD3, CYP2C18, KERA, DCAF8L1, JUP, ZNF697, CAPN12, ASB5, WAPL, PNMA8A, OR4D6, EPGN, SRRM4,
PRSS56, ARL14, RPRD2, ZNF239, SCGB3A2, WDSUB1, TRABD, TTR, MMS19, KRTAP3-3, AGAP1, ALAS2, ACTR5, IVD, CHAMP1, CUL4B, ENAM, MAGEB2, DLC1, CEP135, C1QTNF9B, MORN4, PLD6, CPA1, LMNB1,
POLR1A, SLC5A12, TCF7L2, TMEM176B, PROKR2, UCP2, RBBP5, NRDC, CDCA3, LMOD2, FBXL5, TERT, LRP10, SLAMF6, SLC18B1, USP5, BORCS5, CTSF, RPL7A, RSPH10B, DDX39A, LONP2, PAM16, UBA7, DMAP1,
MED22, SLC7A11, ANKRD40CL, SLC17A5, GNS, EXT1, F2RL2, TNFRSF10D, CCNH, INTS2, GPLD1, DNASE1L3, TMEM239, FRK, YIPF4, CCDC170, GTF2H1, YWHAH, PCDHGA1, TMEM207, OR9A2, TRIM26, DDX39B, SRPRB, SPPL2A,
RRP1B, CST9L, RAB38, HPS5, ATP5IF1, PIERCE1, TEKTL1, COX5B, CDC20B, RAD21L1, TCEA1, XIAP, USPL1, GPRC5D, WFDC13, SDCBP, ELF5, KNDC1, TSSK4, AQP12B, SMOX, ALDH1A1, KLHL35, YPEL2, ADSS2,
CHCHD4, TMEM205, DNAJB13, CCDC159, OR51F2, TTF2, ANGPTL1, CLDN10, MYO5B, JHY, TCOF1, OR2K2, MZB1, OR4D2, LRRC19, ALDH3B2, GEN1, CREB1, PBX4, ADAT1, ATP6V1H, PMPCB, SYCP2, ISOC2, SEMA3E,
RGS20, SMC6, SRGN, PIMREG, NTAQ1, TRIM2, IFITM5, SLC29A2, LYSMD3, GPR174, GALR2, SERPINA7, SND1, SUCLG1, MINAR2, PLPPR2, RAB33B, XBP1, ARIH2, PTCRA, SP2, B3GNT3, MMS22L, BCAR1, LDHD,
TSPAN3, EIF4EBP1, FDCSP, SLC34A2, LMO4, PCDHGB6, FLNB, TNFSF9, MKI67, LHCGR, GPR31, CATSPERQ, DALRD3, PSMD6, SNN, DDX27, HERPUD2, LIF, MID2, WASF2, SYNJ2BP, NCAPG, EXOC2, SSTR5, OR4C5,
SELL, KIF5B, TMOD1, PCDHA5, ADGRB3, OR2C1, KIFC3, THG1L, DNAAF6, FKBP11, VSTM4, G6PC3, PCDHB9, NCAM1, FABP9, CD59, GPR52, ATOSA, MTRF1, CYLC1, SMCO2, GSDMA, IQUB, AADACL2, GP2,
ARHGAP19, SPMIP4, ABCC9, GMNC, CLEC5A, OR12D3, LPO, TJAP1, RPL35, PPARGC1A, TFEC, CCDC54, MAP3K7, NT5C1B-RDH14, FCHSD2, SOCS6, UGT3A2, ZBTB46, CCDC66, BRCC3, POGLUT3, TMEM179B, IQCF6, FCSK, ADAMDEC1,
TTLL1, TRIM61, GPHN, SRSF10, LIN28A, ANXA2, TRPC5, ERLIN2, STRADA, TMEM131L, PLD3, PIDD1, MYCBP2, TMEM156, OR9K2, OLFML2B, B3GALT2, ABCC12, CCDC172, TRMT10C, ALX1, HARS1, SPMIP3, MGP, MMP23B,
RPUSD2, TES, LYST, OR8A1, SWT1, SLC27A2, TMEM26, TFEB, PHYH, CAPZA3, BRDT, CD86, WRN, IDH3B, SPINK13, CXCL6, SOX6, RFC2, PARP1, FOXL1, LIFR, HTR1A, AHSA1, OR10G3, DEGS1,
ZSCAN5B, UBA2, SH3BGRL, MTFR1, SBF2, LIM2, IQCJ, TCHH, GTF3C4, AK8, WDR86, GPRIN1, FRMD3, BBOX1, RHOG, ZFYVE1, TEX101, CWF19L1, LRATD1, RIN3, HBE1, MED23, OR8S1, OR5V1, COG2,
CELA2A, THSD8, IL1A, OXA1L, SLTM, MX1, RBBP9, OR6C2, MIA, JPT2, CPEB3, TEAD2, TTI2, AQP4, TANK, AGTR2, CCR6, PIR, PHOSPHO2, FILIP1, ANKRD16, RAB1A, FGL2, CFAP210, TYRO3,
MYO1F, DOK5, BOC, FNDC7, MATK, OR4K2, CABS1, TMEM236, TMEM232, UBA1, CMC2, SEMG2, UBE2B, CPSF1, ECT2, OR4F6, OR5B21, XXYLT1, DCT, ZNF354C, GSTM1, PWWP3B, TLCD3B, ALOX5AP, NPAS3,
FAM114A2, MFAP3, PRODH2, SPINK6, UQCRC1, DDX19A, ACOT13, TDP2, TBC1D21, CLCN1, PIBF1, EHD1, FOXI2, PTRHD1, TSPYL4, ANTXRL, FBXO43, PATE3, OLFM3, TMEM175, KRT20, SOX17, GAK, SRBD1, SVOPL,
PSMG1, ACSM1, AGTPBP1, PTER, NAA35, LSG1, GRAMD1B, TTC4, SPNS1, MFAP1, UBE2V2, CCL8, AKAP12, OR5AL1, REP15, JADE1, PLOD3, LIN7A, HSPB9, NOL12, STOML3, LIPT1, NFATC4, RFC4, GTF3C1,
DGKB, SLC2A12, SLC15A2, GJA10, PNMA5, FSIP2, TNPO1, KATNIP, TSPAN11, CD53, LCE5A, CCDC154, CENPL, OR2D3, DARS2, ODAD2, FGB, HOPX, CAPZA1, CCDC186, BPIFA3, TRIM23, PPEF1, RNF223, RNASE7,
GORASP2, SERF1A, E2F7, VWA5B1, INO80B, IFT70B, SPATA45, CDH19, TRIB2, RFTN2, FSD2, CST3, SPMIP8, WWP2, PNLIP, DEFB4B, ACBD6, PRELID2, CEP97, TNFAIP8L2-SCNM1, LYSMD1, CSF2, OR52E4, OR51E2, YIPF7,
FYB1, EPCIP, OR51C1, XRCC3, ZFYVE21, TGFA, FYCO1, PHF21B, ADGRF3, CACNA1D, NIP7, MYBPC1, LRGUK, E2F2, OR8D4, COG8, DHX15, ARHGAP42, SERPINB12, SF1, TGM4, AMTN, TRIM16, ZCCHC4, PP2D1,
VGLL1, TMEM35B, DEFB130B, SERPINB5, CFDP1, DPT, OR1B1, PPP6R3, PKN1, ABHD10, TBC1D31, THNSL1, FHL2, RINL, DUSP28, FTMT, DDX56, IL18R1, URM1, CPPED1, AKAP9, SLAMF7, ESCO2, SST, MLC1,
TSHR, PRSS21, CELA1, CNGA2, DSTN, SEL1L2, IL17D, KIF2C, RNPEP, JRK, SLC38A2, F12, PMP2, SCGB2A1, PPY, EI24, ZFP36, SH3RF2, DELE1, FANCL, TAAR9, ZC3H14, SLC25A53, PMEPA1, PIKFYVE,
GLIS3, LCLAT1, KLHL38, DLX3, CXCR6, ARHGEF6, SHC1, OR2A4, BCL2A1, SLC18A2, CORIN, DGCR6L, USP7, ATG9B, SLCO6A1, RPLP1, CDK5RAP2, CCN6, FOXO4, FHIP2A, NFS1, ROMO1, FAM3B

Link: https://ncbi.nlm.nih.gov/gene/20678
